Organism: Homo sapiens
Source: Enrichr library Rummagene signatures
Set type: gene sets mined from supplementary tables of open-access papers
Resource: https://rummagene.com/

Labelled up (18):
BRD3OS, CAMSAP1, CCNE1, CHAF1B, CROT, ECI2, FZD1, KLHDC3, LGR4, MAT2A, NEDD9, POLQ, RHO, SENP3, SLC25A23, SNN, TMEM260, ZMAT3

Gene list: PMC7843016-pone.0246106.s007.docx-2-Vor Up Ani Down
Study: PMC7843016
